Organism: Homo sapiens
Source: GenCC gene-disease validity submissions

Genes (2):
- GJB2 (gap junction protein beta 2): supportive (autosomal dominant, Orphanet)
- GJB6 (gap junction protein beta 6): supportive (autosomal dominant, Orphanet) PMID:15140211

Disease: KID syndrome
Identifier: MONDO:0018781
